Organism: Homo sapiens
Source: Harmonizome dataset COSMIC Cell Line Gene CNV Profiles
Set type: cell line
Association: gene-cell line associations by copy number variation of gene across cell lines
Measurement: copy number variation by microarray

High copy number (9):
- CACNA2D1 (calcium voltage-gated channel auxiliary subunit alpha2delta 1)
- SAMD9 (sterile alpha motif domain containing 9)
- SAMD9L (sterile alpha motif domain containing 9 like)
- HEPACAM2 (HEPACAM family member 2)
- VPS50 (VPS50 subunit of EARP/GARPII complex)
- MIR489 (microRNA 489)
- MIR653 (microRNA 653)
- CALCR (calcitonin receptor)
- CDK6 (cyclin dependent kinase 6)

Low copy number (42):
- MIR876 (microRNA 876)
- MIR873 (microRNA 873)
- IFNK (interferon kappa)
- C9orf72 (C9orf72-SMCR8 complex subunit)
- EQTN (equatorin)
- MOB3B (MOB kinase activator 3B)
- REXO6P (RNA exonuclease 6, pseudogene)
- MIR4473 (microRNA 4473)
- LRRC19 (leucine rich repeat containing 19)
- CAAP1 (caspase activity and apoptosis inhibitor 1)
- TEK (TEK receptor tyrosine kinase)
- PLAA (phospholipase A2 activating protein)
- IFT74 (intraflagellar transport 74)
- MLLT3 (MLLT3 super elongation complex subunit)
- MIR4474 (microRNA 4474)
- MIR491 (microRNA 491)
- SNORA30 (small nucleolar RNA, H/ACA box 30)
- LINGO2 (leucine rich repeat and Ig domain containing 2)
- LOC100506422
- TUSC1 (tumor suppressor candidate 1)
- FOCAD (focadhesin)
- HACD4 (3-hydroxyacyl-CoA dehydratase 4)
- IFNB1 (interferon beta 1)
- IFNW1 (interferon omega 1)
- IZUMO3 (IZUMO family member 3)
- IFNA21 (interferon alpha 21)
- IFNA4 (interferon alpha 4)
- IFNA17 (interferon alpha 17)
- IFNA16 (interferon alpha 16)
- IFNA10 (interferon alpha 10)
- IFNA14 (interferon alpha 14)
- IFNA7 (interferon alpha 7)
- IFNA22P (interferon alpha 22, pseudogene)
- IFNA5 (interferon alpha 5)
- ELAVL2 (ELAV like RNA binding protein 2)
- KLHL9 (kelch like family member 9)
- IFNA6 (interferon alpha 6)
- IFNA13 (interferon alpha 13)
- IFNA2 (interferon alpha 2)
- IFNA8 (interferon alpha 8)
- IFNA1 (interferon alpha 1)
- IFNE (interferon epsilon)

Gene list: NOMO-1
